# maple syrup urine disease type IB

Organism: Xenopus tropicalis
Source: Alliance of Genome Resources disease annotations
Evidence codes: IEA electronic annotation

A maple syrup urine disease that is characterized by mental and physical retardation, feeding problems, and a maple syrup odor to the urine and that has material basis in homozygous or compound heterozygous mutation in the BCKDHB gene, which encodes a subunit of the branched-chain alpha-keto acid dehydrogenase complex (BCKDC), on chromosome 6q14.

Associated genes (1):
- bckdhb (branched chain keto acid dehydrogenase E1, beta polypeptide): implicated via orthology, IEA based on BCKDHB (Hsa), Bckdhb (Mmu)

Identifier: DOID:0061206
Synonyms: BCKDHB-related condition; BCKDHB-RELATED DISORDERS; MAPLE SYRUP URINE DISEASE, CLASSIC, TYPE IB; maple syrup urine disease, type 1B; MSUD1B
Parent terms: is a autosomal recessive disease; is a maple syrup urine disease
